# X-linked intellectual disability, Golabi-Ito-Hall type ORPHA:93947

Organism: Homo sapiens
Source: Enrichr library Orphanet Augmented 2021
Set type: genes associated with a disease
Resource: http://www.orphadata.org/

Genes (101):
ACD, ADRM1, AIP, APRT, ARL6IP4, AUP1, AURKAIP1, BOLA2B, BRMS1, C11orf98, C19orf53, CCDC22, CIAO2B, CLPP, COPE, COX4I1, DDX39A, DDX41, DDX49, DHPS, ECSIT, EDF1, EIF3G, EIF3K, ELOF1,
ELP5, EXOSC5, FAM174C, FARSA, FAU, GET3, HSD17B10, IDH3B, IDH3G, ITPA, LAGE3, LAMTOR2, LSM10, LSM7, MCRS1, MRPL2, MRPL28, MRPL38, MRPL53, MRPL54, MRPL55, MRPS18A, MRPS2, MRPS34, NAA10,
NDUFA11, NDUFA13, NDUFB10, NDUFB11, NDUFB7, NELFE, NHP2, NOC4L, NR2C2AP, NTMT1, PAXX, PIH1D1, POLR2I, POLR2J, POP7, PPP1CA, PQBP1, PRPF31, PSMB3, PSMD4, PUF60, RFXANK, RNF113A, RPL18, RPL36,
RPL8, RPP21, RPS15, RPS5, SCAMP3, SF3B5, SGF29, SNRPB, SNRPD2, SSNA1, STRA13, SURF2, THOC6, TIMM10, TIMM13, TIMM17B, TMEM208, TRMT1, TUFM, UBXN1, UQCC4, UXT, YJU2, ZNF511, ZNF593,
ZNRD2
